Compounds and their targets, DrugCentral
Organism: Oryza sativa subsp. japonica

miglustat: Putative alpha-glucosidase (P0504H10.9; pIC50 6.38; enzyme)
